GOBP_PYRIMIDINE_NUCLEOSIDE_BIOSYNTHETIC_PROCESS
Mus musculus, MSigDB 2026.2.Mm, GO biological process

pyrimidine nucleoside biosynthetic process

Exact source: GO:0046134

Members (6):
Cad, Cda, Cdk1, Dtymk, Fzr1, Tk1
